larval abdominal 2 lch5 neuron
Drosophila melanogaster, FlyBase phenotype annotations (phenotypic class, or the anatomical structure affected)

Any larval abdominal lch5 neuron (FBbt:00002019) that has its soma located in some larval abdominal segment 2 (FBbt:00001749).

Identifier: FBbt:00002379
Parent terms: is a larval abdominal 2 neuron; is a larval abdominal lch5 neuron

Genes whose perturbation gives this phenotype (5):
- abd-A (abdominal A): abd-A<K622> (embryonic stage) PMID:9463350
- exd (extradenticle): exd<1> (embryonic stage) PMID:9463350
- hth (homothorax): hth<dtl-S132307b> (embryonic stage) PMID:9463350; hth<dtl-S142204> (embryonic stage) PMID:9463350; hth<dtl-J186> (embryonic stage) PMID:9463350; 5 more
- insc (inscuteable): insc<Δ13> (embryonic stage) PMID:9347916
- ttk (tramtrack): ttk<1e11> PMID:9875855
